Organism: Homo sapiens
Source: Harmonizome dataset CTD Gene-Chemical Interactions
Set type: chemical
Association: gene-chemical associations by manual literature curation
Measurement: association by literature curation

Genes (25):
NFE2L2, IKBKB, CREB1, NFKBIA, AKR1B1, FOS, TOP2A, RELA, KEAP1, PRDX6, DHRS7, TRPA1, PTPN1, MAPK1, EGFR, MAPK3, GAPDH, UCHL1, ALB, NOS2, AKR1A1, CBR1, CAT, AKR7A2, NQO1

Set: 1,2-naphthoquinone
A naphthoquinone that has formula C10H6O2. (Chemical Entities of Biological Interest Ontology, CHEBI_34055)
Link: http://ctdbase.org/detail.go?type=chem&acc=C040756
